Organism: Homo sapiens
Source: Harmonizome
Statements describing functions of genes distilled from biomedical publications

## ampars
Genes: CASK, DLG1, NSF

## readings
Genes: APP, PSEN1

## acetatebound
Genes: AR, NCOR2

## alphakap
Genes: ATP2A2, CAMK2B, CAMK2G, PLN

## faap24
Genes: FAAP24, FANCM

## rettlike
Genes: CDKL5, MECP2

## micall1ehd1based
Genes: DPYSL2, DYNLL1

## fip1
Genes: ADIPOQ, RAB11FIP1

## glea2
Genes: PHF20, PHF3

## tdrd1
tudor domain containing 1. This gene is similar to a mouse gene that encodes a tudor domain protein. Alternatively spliced transcript variants have been described but their full length sequences have not been determined. [provided by RefSeq, Jul 2008] (NCBI Entrez Gene Database, 56165)
Genes: ERG, TDRD1

## kapbeta3
Genes: IPO5, TNPO1

## oxygenated
Genes: COX4I2, CYP1B1, MLXIPL

## phdhif
Genes: EGLN1, EGLN3, EPAS1, HIF1A

## progesteronebound
Genes: PGR, STAT6

## trip1
Genes: EIF3I, PSMC5

## rgscontaining
Genes: ARHGEF1, ARHGEF11, ARHGEF12

## fruitvegetable
Genes: GSTM1, GSTT1, NOS3

## d167
Genes: F2, PROC

## mcsfr
Genes: CSF1, MAPK7, RUNX1

## fakerk
Genes: MMP2, PTPRC, STX2

## nucleotideexcision
Genes: BRCA1, CUL4A, DDB1, DDB2

## uncertainties
Genes: MGMT, NPPB

## dbax
Genes: BAX, CTSD

## copeptin
Genes: AVP, CRP, IGFBP1, TNNT2

## deiminated
Genes: H2AC20, H4C14, PADI1, PADI2, PADI3

## caliber
Genes: MEF2C, NEFL, RET, SOX10

## mmset
Genes: FGFR3, TWIST1, NSD2

## dipoledipole
Genes: APEX1, TNNC1

## stat1induced
Genes: EP300, SOCS1, STAT1

## hoscc
Genes: CASP8, PTK2, PTK2B, RBMXP1, TP53


Collection: GeneRIF Biological Term Annotations
